Organism: Homo sapiens
Source: GTRD 20.06 (part 1 of 2)
Method: at least one ChIP-seq meta-cluster of the factor in the promoter, -1000 to +100 bp from the transcription start site

Bound genes (3547):
AAAS, AAMDC, ABCA15P, ABCA4, ABCB1, ABCB9, ABCC4, ABCE1, ABCF2, ABHD12, ABHD14A-ACY1, ABHD14B, ABHD18, ABHD2, ABHD8, ABI1, ABI2, ABLIM2, ABT1, AC000035.1, AC002310.2, AC004771.4, AC004803.1, AC004839.2, AC005256.1,
AC005288.1, AC005342.1, AC005523.1, AC005606.2, AC005759.1, AC005789.1, AC006449.2, AC006483.2, AC007881.3, AC008403.3, AC008406.3, AC008572.1, AC008686.1, AC008750.5, AC009061.1, AC009065.7, AC009097.4, AC009720.1, AC009961.1, AC010271.2, AC010504.1, AC010761.2, AC010761.6, AC010997.5, AC011495.3,
AC011815.1, AC012150.1, AC012531.1, AC013565.3, AC015802.4, AC015912.3, AC016257.1, AC016700.3, AC016735.1, AC016773.1, AC018653.1, AC018730.1, AC018761.2, AC019131.1, AC020656.2, AC020922.4, AC020978.4, AC022154.1, AC022509.4, AC023509.3, AC024267.6, AC026620.1, AC026803.2, AC027601.3, AC027644.3,
AC034102.3, AC051619.6, AC068473.5, AC073657.1, AC079305.3, AC079313.2, AC080013.5, AC083880.1, AC084018.2, AC090826.2, AC090844.2, AC091271.1, AC092171.4, AC092807.3, AC093512.1, AC093620.1, AC093904.1, AC099343.2, AC099524.1, AC100791.1, AC104123.1, AC104532.2, AC104534.1, AC104662.2, AC105137.2,
AC105935.1, AC106874.1, AC108134.3, AC114730.1, AC114956.3, AC125494.1, AC133106.1, AC133550.3, AC137630.3, AC142472.1, AC145285.6, AC245884.1, ACBD3, ACBD4, ACHE, ACIN1, ACOT7, ACOT8, ACOX3, ACP3, ACSL6, ACTMAP, ACTRT2, ADAM15, ADAM19,
ADAMTS1, ADAMTS6, ADAP1, ADAR, ADAT3, ADCY6, ADGRA2, ADGRB2, ADGRE5, ADGRG1, ADGRG7, ADGRL1, ADHFE1, ADM, ADNP, ADRA2A, ADRB1, AFF4, AFF4-DT, AFTPH, AGAP2-AS1, AGTPBP1, AHCTF1, AHCY, AHCYL1,
AHCYL2, AHNAK2, AHSA1, AHSA2P, AIMP2, AIRIM, AJUBA, AKAP10, AKIRIN1, AKIRIN2, AKR1D1, AKT1S1, AL021878.2, AL031432.3, AL035427.1, AL109811.4, AL109945.1, AL118558.3, AL121761.1, AL132712.1, AL132857.1, AL133551.1, AL137060.3, AL139288.1, AL157813.1,
AL158055.1, AL158835.2, AL161668.1, AL161937.1, AL162258.2, AL162591.2, AL163974.1, AL353771.1, AL354707.1, AL356310.1, AL356488.2, AL358472.4, AL359764.1, AL359878.1, AL360182.2, AL390066.1, AL390294.1, AL391069.3, AL451069.2, AL451085.1, AL512380.2, AL591222.1, AL645608.2, AL645941.1, AL663074.1,
AL691403.2, ALAS1, ALDH1A2, ALDOA, ALG11, ALG14, ALKBH2, ALKBH5, ALKBH6, ALMS1, ALX1, AMD1, AMPD2, ANAPC10, ANAPC13, ANAPC15, ANKFY1, ANKIB1, ANKRD24, ANKRD27, ANKS1A, ANO2, ANP32A, ANP32B, ANTKMT,
AP000894.4, AP001107.3, AP001107.5, AP001267.2, AP001363.2, AP001437.1, AP003031.1, AP003174.1, AP003419.2, AP003419.3, AP1G1, AP2A1, AP2M1, AP2S1, AP3S2, AP4B1, AP4E1, AP4M1, AP5M1, APC, APC2, APEX2, APIP, APLP1, APOC4,
APOE, APTR, AQP6, AQR, ARAP1, AREG, ARF3, ARF4, ARFIP2, ARHGAP1, ARHGAP27, ARHGAP28, ARHGAP40, ARHGAP5, ARHGDIA, ARHGDIG, ARHGEF1, ARHGEF12, ARHGEF16, ARHGEF17, ARHGEF2, ARHGEF37, ARHGEF9, ARID1A, ARID1B,
ARID4B, ARID5B, ARK2N, ARL15, ARL2, ARL2-SNX15, ARL4A, ARL6IP1, ARL8B, ARMC7, ARMCX2, ARPC4, ARPC4-TTLL3, ARPC5L, ARRB1, ARRB2, ARRDC2, ARRDC3, ARRDC3-AS1, ARTN, ARV1, ASAH1, ASB7, ASB8, ASNS,
ASNSD1, ASPHD1, ASXL1, ATAD1, ATAD2, ATAD2B, ATF1, ATF3, ATF5, ATF6B, ATF7, ATF7-NPFF, ATG101, ATG14, ATG3, ATG4C, ATG5, ATL2, ATN1, ATOH1, ATOSA, ATOSB, ATP10B, ATP2B1, ATP2B4,
ATP5F1B, ATP5F1D, ATP5PD, ATP5PF, ATP6V0B, ATP6V0CP3, ATP6V1F, ATP6V1G2, ATP6V1G2-DDX39B, ATP7B, ATP8B1-AS1, ATP8B2, ATPAF2, ATXN1, ATXN10, ATXN1L, ATXN2, ATXN2L, ATXN7L1, ATXN7L2, ATXN7L3, AUP1, AUTS2, AZI2, AZIN1,
B3GALT4, B3GAT1, B9D1, BACC1, BACH2, BAG3, BAG6, BAHCC1, BAIAP2L1, BANF1, BANP, BARHL1, BARX2, BASP1, BASP1-AS1, BAZ1A-AS1, BAZ1B, BAZ2A, BAZ2B, BBC3, BBS4, BCAP29, BCAR1, BCAR3, BCDIN3D-AS1,
BCL2L13, BCL6, BCL9, BCL9L, BCORL1, BDH2, BDKRB2, BDNF-AS, BDP1, BEND6, BEX1, BEX3, BFAR, BFSP1, BHLHE41, BICDL1, BICRAL, BMP1, BMP2K, BMP4, BNIP3L, BOD1, BOD1L1, BOLA1, BRD10,
BRD2, BRD3OS, BRD4, BRF2, BRICD5, BRINP2, BRK1, BRMS1L, BRPF1, BRSK2, BRWD1, BSCL2, BSDC1, BSG, BTBD19, BTF3L4, BUB1B, BX323046.1, C10orf67, C11orf71, C15orf40, C19orf25, C19orf33, C19orf44, C19orf53,
C1GALT1, C1GALT1C1, C1orf174, C1orf210, C1QTNF1, C1QTNF12, C1QTNF6, C1RL, C1RL-AS1, C20orf204, C2CD5, C4orf46, C5AR1, C6orf136, C6orf89, C7orf25, C8orf44, C9orf43, CA11, CA13, CA4, CA5BP1, CAAP1, CAB39L, CACNA1H,
CACNB1, CACNB3, CACNB4, CACUL1, CALCOCO1, CALM2, CALML4, CALR, CALR3, CALU, CAMK2D, CAMK2N1, CAMSAP2, CAMTA1, CAND1, CANX, CAP1, CAPG, CAPN10, CAPNS1, CAPRIN2, CAPS, CAPS2, CAPZB, CARHSP1,
CARHSP1-DT, CARM1, CARNS1, CASC11, CASC3, CASKIN2, CASP7, CASP8AP2, CASP9, CATSPER2P1, CBFA2T3, CBLL1, CBX1, CBX2, CBX3, CBX4, CBX5, CBX8, CCAR2, CCDC102A, CCDC107, CCDC121, CCDC124, CCDC127, CCDC142,
CCDC146, CCDC146-AS1, CCDC159, CCDC163, CCDC167, CCDC169, CCDC169-SOHLH2, CCDC174, CCDC33, CCDC59, CCDC8, CCDC85B, CCDC86, CCDC87, CCDC9, CCDC90B, CCDC9B, CCL3-AS1, CCN1, CCNB2, CCND2, CCND3, CCNE1, CCNI, CCNJL,
CCNL2, CCNO, CCNO-DT, CCNT2, CCP110, CCR10, CCT2, CD151, CD27-AS1, CD276, CD2BP2, CD300LG, CD55, CD8A, CDC20, CDC20-DT, CDC25A, CDC25C, CDC37, CDC40, CDC42BPA, CDC42EP1, CDC42EP4, CDC42SE1, CDC42SE2,
CDC73, CDCA2, CDCA3, CDCA8, CDHR2, CDIP1, CDK12, CDK19, CDK2AP1, CDK4, CDK5RAP3, CDK6, CDK8, CDK9, CDKL3, CDKN1B, CDKN2A, CEACAM7, CEBPA, CEBPA-DT, CEBPG, CECR2, CELF1, CELF3, CELSR3,
CEND1, CENPL, CENPO, CENPT, CEP104, CEP170, CEP250, CEP41, CEP63, CEP70, CFAP119, CFAP298, CFAP298-TCP10L, CFAP68, CFAP74, CFL1, CFL1P1, CFLAR, CHAC1, CHCHD10, CHCT1, CHD1, CHD2, CHD4, CHD8,
CHD9, CHEK1, CHIC1, CHILL1, CHKB, CHML, CHMP4B, CHMP7, CHRNA7, CIAO2A, CIART, CIB4, CIC, CIDECP1, CIMIP5, CIP2A, CIPC, CIRBP, CIROP, CISD2, CKB, CKMT2-AS1, CKS1B, CLCF1, CLCN6,
CLDN3, CLDN4, CLDN6, CLDN7, CLDND1, CLEC2D, CLINT1, CLK3, CLPB, CLPTM1, CLPX, CLTB, CLTC, CNBD2, CNEP1R1, CNIH4, CNOT4, CNOT6L, CNOT7, CNOT8, CNOT9, CNPY1, CNPY2, CNTNAP1, CNTNAP2,
COG8, COIL, COL16A1, COL1A1, COL21A1, COL24A1, COL27A1, COL4A2, COL7A1, COMMD4, COMMD9, COPE, COPS2, COPS5, COPS7A, COPS7B, COPZ1, COQ5, COQ7, COQ7-DT, COQ8B, COTL1, COX6A1, COX7B, COX7C,
COXFA4L3, CPEB1, CPEB1-AS1, CPEB3, CPLX2, CPNE6, CPNE8, CPSF1, CPT1C, CRAT, CRB3, CRCP, CREB3L2, CREBL2, CREBRF, CRELD1, CRIPT, CRK, CRKL, CROCCP2, CROCCP3, CRTC2, CRYAB, CRYGS, CRYZL1,
CSAD, CSE1L-DT, CSF1, CSK, CSNK1A1, CSNK1E, CSNK1G1, CSNK1G2, CSPG4, CSPP1, CSTB, CT75, CTCFL, CTDNEP1, CTDP1, CTDP1-DT, CTDSP2, CTIF, CTSC, CTSD, CTSV, CTU1, CUEDC1, CUEDC2, CUL3,
CUL4A, CUL4B, CWC25, CWF19L2, CXCL2, CXorf58, CXXC4, CYB561D2, CYB5A, CYB5B, CYB5D1, CYP1A1, CYP2S1, CYTH1, CZIB, CZIB-DT, D2HGDH, DAB1, DAB2IP, DACT3-AS1, DAPK2, DARS2, DBIL5P, DBNDD2, DBP,
DCAF5, DCAF6, DCAF8, DCAKD, DCLRE1B, DCP1A, DCP1B, DCPH1, DCTN4, DCTN6, DCTN6-DT, DCTPP1, DDI2, DDN, DDX17, DDX23, DDX39A, DDX39B, DDX39B-AS1, DDX3X, DDX46, DDX47, DDX49, DDX50, DDX51,
DDX54, DDX55, DDX59, DEDD, DELE1, DENND11, DENND3, DENND4B, DENND5B, DENND5B-AS1, DENR, DERL2, DFFB, DGKA, DGKH, DHDDS, DHRS13, DHRS3, DHX34, DHX40, DHX8, DIAPH1, DIAPH1-AS1, DICER1, DICER1-AS1,
DIP2A, DIP2B, DISC1, DKKL1, DLAT, DLEU2, DLG4, DLK2, DLL3, DLX1, DMAP1, DMKN, DMTF1, DMTF1-AS1, DNA2, DNAAF10, DNAAF19, DNAH14, DNAH2, DNAH3, DNAI1, DNAI4, DNAI7, DNAJB12, DNAJB4,
DNAJC14, DNAJC16, DNAJC27, DNAJC27-AS1, DNTTIP1, DOC2A, DOCK11, DOCK7, DOCK7-DT, DOT1L, DPCD, DPF1, DPM3, DPP3, DPP8, DPY19L2, DPY19L4, DR1, DST, DSTN, DTL, DTWD1, DTWD2, DUS3L, DUSP1,
DUSP10, DUSP13B, DUSP14, DUSP16, DUSP6, DUSP7, DUT, DUT-AS1, DVL2, DXO, DYNLL2-DT, DYNLT2, DYRK1A, DYRK1B, DYRK3, DYRK3-AS1, DYRK4, DZANK1, DZIP3, E2F3, E2F5, E2F7, E2F8, ECSIT, EDC3,
EDRF1, EDRF1-DT, EEA1, EEF1A1, EEF1AKMT2, EEF1AKMT3, EEF1G, EEPD1, EFCAB5, EFCAB7, EFHB, EFHD2, EFL1, EFNA1, EFNA3, EFTUD2, EGLN2, EGR1, EHD1, EHD2, EHMT1, EIF1, EIF1AD, EIF2AK4, EIF2B4,
EIF2B5, EIF2D, EIF3B, EIF4A1, EIF4G1, EIF4G2, EIF5, EIF5A, ELAVL2, ELF1, ELL3, ELMOD2, ELOC, ELP3, ELP5, EMC1-AS1, EMC3, EMC6, EMG1, EMG1-1, EML2, EML6, EMX2, EMX2OS, EN2,
EN2-DT, ENC1, ENO1-AS1, ENO3, ENPP3, ENPP5, ENSA, ENSG00000105793, ENSG00000120709, ENSG00000124593, ENSG00000144785, ENSG00000163156, ENSG00000166272, ENSG00000168852, ENSG00000174403, ENSG00000176124, ENSG00000180385, ENSG00000181222, ENSG00000186301, ENSG00000186854, ENSG00000188002, ENSG00000188365, ENSG00000196826, ENSG00000197943, ENSG00000198106,
ENSG00000206417, ENSG00000213228, ENSG00000214439, ENSG00000215154, ENSG00000215447, ENSG00000215464, ENSG00000223503, ENSG00000223745, ENSG00000223768, ENSG00000224032, ENSG00000224167, ENSG00000224358, ENSG00000224441, ENSG00000224647, ENSG00000224916, ENSG00000225173, ENSG00000225506, ENSG00000225675, ENSG00000225969, ENSG00000227398, ENSG00000227540, ENSG00000227959, ENSG00000228274, ENSG00000228350, ENSG00000228432,
ENSG00000228512, ENSG00000228624, ENSG00000228782, ENSG00000228791, ENSG00000229539, ENSG00000229931, ENSG00000230021, ENSG00000230658, ENSG00000230866, ENSG00000230955, ENSG00000231188, ENSG00000231703, ENSG00000231881, ENSG00000232202, ENSG00000232298, ENSG00000232412, ENSG00000232504, ENSG00000233483, ENSG00000233547, ENSG00000233639, ENSG00000233825, ENSG00000233975, ENSG00000234076, ENSG00000235371, ENSG00000235785,
ENSG00000236269, ENSG00000236307, ENSG00000236677, ENSG00000237380, ENSG00000237436, ENSG00000237879, ENSG00000237945, ENSG00000237980, ENSG00000238166, ENSG00000239523, ENSG00000239569, ENSG00000239899, ENSG00000239911, ENSG00000241146, ENSG00000244619, ENSG00000244649, ENSG00000244668, ENSG00000245281, ENSG00000245322, ENSG00000245526, ENSG00000245552, ENSG00000246263, ENSG00000246560, ENSG00000247570, ENSG00000247735,
ENSG00000248101, ENSG00000248161, ENSG00000248925, ENSG00000248996, ENSG00000249216, ENSG00000249262, ENSG00000249572, ENSG00000250264, ENSG00000250622, ENSG00000250770, ENSG00000251131, ENSG00000253172, ENSG00000253320, ENSG00000253395, ENSG00000253445, ENSG00000253552, ENSG00000253603, ENSG00000253669, ENSG00000254333, ENSG00000254363, ENSG00000254678, ENSG00000254762, ENSG00000255045, ENSG00000255073, ENSG00000255234,
ENSG00000255517, ENSG00000255568, ENSG00000255663, ENSG00000255790, ENSG00000255966, ENSG00000256028, ENSG00000256164, ENSG00000256514, ENSG00000256632, ENSG00000256742, ENSG00000257221, ENSG00000257520, ENSG00000257718, ENSG00000257953, ENSG00000258017, ENSG00000258086, ENSG00000258101, ENSG00000258325, ENSG00000258457, ENSG00000258539, ENSG00000258677, ENSG00000258691, ENSG00000258790, ENSG00000259054, ENSG00000259088,
ENSG00000259132, ENSG00000259164, ENSG00000259381, ENSG00000259467, ENSG00000259498, ENSG00000259943, ENSG00000260101, ENSG00000260173, ENSG00000260209, ENSG00000260219, ENSG00000260274, ENSG00000260342, ENSG00000260352, ENSG00000260403, ENSG00000260430, ENSG00000260493, ENSG00000260498, ENSG00000260608, ENSG00000260774, ENSG00000260778, ENSG00000260899, ENSG00000261427, ENSG00000261514, ENSG00000262001, ENSG00000262481,
ENSG00000262879, ENSG00000263963, ENSG00000264289, ENSG00000264538, ENSG00000264920, ENSG00000265008, ENSG00000265342, ENSG00000266441, ENSG00000266824, ENSG00000267047, ENSG00000267179, ENSG00000267278, ENSG00000267334, ENSG00000267360, ENSG00000267532, ENSG00000267598, ENSG00000267750, ENSG00000268061, ENSG00000268400, ENSG00000268744, ENSG00000269038, ENSG00000269303, ENSG00000270024, ENSG00000270177, ENSG00000270419,
ENSG00000270761, ENSG00000271040, ENSG00000271119, ENSG00000271361, ENSG00000271380, ENSG00000271474, ENSG00000271538, ENSG00000271853, ENSG00000271938, ENSG00000271991, ENSG00000272146, ENSG00000272162, ENSG00000272205, ENSG00000272269, ENSG00000272273, ENSG00000272523, ENSG00000272617, ENSG00000272677, ENSG00000272721, ENSG00000272762, ENSG00000272772, ENSG00000272822, ENSG00000272888, ENSG00000272896, ENSG00000272921,
ENSG00000273015, ENSG00000273155, ENSG00000273179, ENSG00000273249, ENSG00000273269, ENSG00000273297, ENSG00000273345, ENSG00000273674, ENSG00000273734, ENSG00000274269, ENSG00000274430, ENSG00000275294, ENSG00000275559, ENSG00000276089, ENSG00000276718, ENSG00000276784, ENSG00000277602, ENSG00000277922, ENSG00000278013, ENSG00000278050, ENSG00000278144, ENSG00000278995, ENSG00000279048, ENSG00000279114, ENSG00000279161,
ENSG00000279491, ENSG00000279504, ENSG00000279539, ENSG00000279602, ENSG00000279673, ENSG00000279691, ENSG00000279708, ENSG00000279799, ENSG00000279840, ENSG00000280161, ENSG00000280194, ENSG00000280311, ENSG00000280331, ENSG00000280440, ENSG00000280987, ENSG00000281311, ENSG00000281348, ENSG00000281501, ENSG00000282381, ENSG00000282682, ENSG00000283563, ENTPD6, ENTR1, ENTREP3, EP300,
EP400, EPCAM, EPCIP-AS1, EPDR1, EPHA1, EPHA2, EPHB3, EPHB4, EPHX2, EPOR, EPS15, EPS8, ERAL1, ERBB3, ERC1, ERCC1, ERCC6L2, ERCC6L2-AS1, ERF, ERH, ERLIN2, ERMAP, ERMARD, ERP44, ESCO2,
ESRP1, ESRP2, ESYT1, ETF1, ETFBKMT, ETFDH, ETFRF1, ETS2, ETV4, EVI5, EWSAT1, EWSR1, EXOC5, EXOG, EXOSC3, EXTL3, EYA1, EZH2, F2RL1, F2RL2, FABP5P3, FADS2, FAHD1, FAM131B-AS2, FAM133B,
FAM13A, FAM168A, FAM185A, FAM187A, FAM193A, FAM216A, FAM222A, FAM222B, FAM227B, FAM3D, FAM8A1, FANCD2, FAR2, FAR2-AS1, FASTKD1, FASTKD3, FAT1, FAU, FBLIM1, FBLN1, FBN2, FBN3, FBRS, FBXL18, FBXL19,
FBXL19-AS1, FBXL20, FBXL8, FBXO11, FBXO17, FBXO24, FBXO41, FBXO46, FBXO7, FBXW11, FCHSD2, FDXACB1, FEM1A, FEM1B, FEN1, FER, FERRY3, FGD6, FGF21, FGFR1, FGFR1OP2, FGFR4, FHDC1, FIBP, FITM2,
FIZ1, FJX1, FKBP10, FKBP8, FLII, FLJ33534, FLNC, FLNC-AS1, FLOT1, FLVCR1, FLVCR1-DT, FMN1, FNTA, FNTB, FOSB, FOXA1, FOXA3, FOXD3, FOXD3-AS1, FOXJ1, FOXJ3, FOXN2, FOXO3, FOXP2, FOXQ1,
FRAS1, FRMD5, FRS2, FRS3, FSCN1, FSTL1, FTH1, FTL, FTSJ3, FTX, FUBP1, FUBP3, FUCA2, FUS, FUT1, FUT8, FUZ, FXYD6, FXYD6-FXYD2, FYTTD1, FZD1, G3BP2, G6PD, GABARAPL2, GABPA,
GAD1, GADD45B, GALE, GALK2, GALM, GAPDH, GART, GAS5, GAS6, GATA6, GATA6-AS1, GATAD2B, GATB, GATC, GBA1, GDAP1L1, GDF15, GDF5, GDF9, GEMIN2, GEMIN4, GEMIN7, GFI1B, GFM1, GGA1,
GGA3, GGN, GGPS1, GHET1, GID4, GIPC2, GIRGL, GLA, GLB1, GLCCI1, GLI1, GLI4, GLRX5, GLS, GLUL, GMNN, GMPR2, GNA13, GNAI2, GNAS, GNAT1, GNG3, GNL1, GOLGA1, GOLGB1,
GOLM2, GON4L, GON7, GOSR1, GOT1, GPBP1, GPBP1L1, GPI, GPN1, GPN3, GPNMB, GPR137, GPR156, GPR19, GPR199P, GPR20, GPR3, GPR63, GPRC5A, GPRC5B, GPRC5C, GPSM3, GPX4, GRAMD1A, GRB2,
GRHL3, GRIK5, GRIN1, GRIPAP1, GRK6, GRPEL2, GRSF1, GSAP, GSE1, GSK3A, GSK3B, GSK3B-DT, GSN, GSPT1, GSTA4, GSTO1, GTF2E1, GTF2H1, GTF2H4, GTF2I, GTF3C2, GTF3C2-AS2, GTPBP1, GTPBP3, GTPBP4,
GUCD1, GXYLT1, GYS1, H1-3, H2AC17, H2AC21, H2AC8, H2BC15, H2BC17, H2BC5, H2BC8, H3-3B, H3C1, H3C11, H3C12, H3C6, H4C1, H4C16, H4C4, HACD2, HAGH, HAPSTR1, HAS2, HAX1, HBP1,
HBS1L, HCFC1, HCFC1R1, HCG11, HCP5, HDAC2, HDAC3, HDAC5, HDAC6, HDAC7, HDDC2, HDGF, HDLBP, HECTD1, HECTD2, HERC1, HERC4, HEXIM2, HIBCH, HIGD2A, HIGD2B, HINT3, HIPK3, HIPK4, HIRA,
HIRIP3, HIVEP3, HLA-DMA, HM13, HMBOX1, HMG20A, HMGA1, HMGA2, HMGB1, HMGB3P22, HMGN2, HMX3, HNMT, HNRNPA1, HNRNPA2B1, HNRNPAB, HNRNPD, HNRNPF, HNRNPH1, HNRNPH2, HNRNPH3, HNRNPK, HNRNPL, HNRNPR, HNRNPU,
HNRNPUL1, HNRNPUL2, HNRNPUL2-BSCL2, HOXA10, HOXA10-HOXA9, HOXA3, HOXA4, HOXA6, HOXA9, HOXB-AS1, HOXB13, HOXB3, HOXB6, HOXB9, HOXC-AS2, HOXC5, HOXD11, HOXD3, HP1BP3, HPN, HPS4, HPS5, HSD17B1-AS1, HSD17B6, HSD3B7,
HSP90B1, HSPA8, HSPA9, HSPB2, HSPB2-C11orf52, HSPBP1, HTR7P1, HTRA2, HYAL2, HYAL3, HYKK, HYPK, IARS1, IARS2, IDE, IDH1, IDH1-AS1, IDI1, IER3, IFFO2, IFI30, IFNLR1, IFRD1, IFRD2, IFT80,
IFT81, IGF2BP1, IGF2BP3, IGFBP5, IGFL4, IGHMBP2, IGSF9, IKZF4, IL23A, IL4I1, IL5, ILF3, ILF3-DT, IMP3, IMP4, IMPA1, IMPA2, IMPDH2, ING2, ING2-DT, ING4, ING5, INHA, INHBE, INKA2,
INO80, INO80E, INPPL1, INTS1, INTS13, INTS14, INTS4, INTS9, INVS, IP6K2, IPO9-AS1, IQANK1, IRAG1-AS1, IREB2, IRF2BP1, IRF2BPL, IRF9, IRX3, IRX4, ISG20, ISLR2, IST1, ISYNA1, ITFG2, ITFG2-AS1

Factor: ZNF281 (zinc finger protein 281)
